fatty acid metabolic pathway
Rattus norvegicus, Rat Genome Database Pathway Ontology annotations

Those metabolic reactions involved in the synthesis, utilization and/or degradation of fatty acids - any long-chain monobasic organic acid.

Identifier: PW:0000058
Parent terms: is a lipid metabolic pathway
Child terms with annotated genes: fatty acid biosynthetic pathway (40); ketone bodies metabolic pathway (11); arachidonic acid metabolic pathway (83); linoleic acid metabolic pathway (40); fatty acid degradation pathway (42); alpha-linolenic acid metabolic pathway (22)
Evidence codes: IDA direct assay; IEA electronic annotation; ISO sequence orthology; TAS traceable author statement

Genes annotated directly (3):
- Hadhb (hydroxyacyl-CoA dehydrogenase trifunctional multienzyme complex subunit beta): IDA PMID:1730633; IEA from KEGG; ISO from SMPDB
- Hadha (hydroxyacyl-CoA dehydrogenase trifunctional multienzyme complex subunit alpha): IDA PMID:1730633; IEA from KEGG; ISO from SMPDB
- Scd (stearoyl-CoA desaturase): TAS PMID:12896875

Genes annotated directly: IEA from KEGG (30):
Acaa1a Acaa1b Acat2 Acox1 Acox3 Acsbg1 Acsbg2 Acsl3 Acsl4 Acsl5 Acsl6 Adh4 Adh5 Adh6 Adh7 Aldh1a1 Aldh1a7 Aldh1b1 Aldh2 Aldh3a2 Aldh7a1 Aldh9a1 Cpt1b Cpt1c Cyp4a1
Cyp4a2 Cyp4a3 Cyp4a8 Ehhadh Hadh

Genes annotated directly: IEA from KEGG; ISO from SMPDB (12):
- Echs1 (enoyl-CoA hydratase, short chain 1)
- Acadsb (acyl-CoA dehydrogenase, short/branched chain)
- Acat1 (acetyl-CoA acetyltransferase 1)
- Acsl1 (acyl-CoA synthetase long-chain family member 1)
- Acaa2 (acetyl-CoA acyltransferase 2)
- Acads (acyl-CoA dehydrogenase short chain)
- Gcdh (glutaryl-CoA dehydrogenase)
- Cpt1a (carnitine palmitoyltransferase 1A)
- Cpt2 (carnitine palmitoyltransferase 2)
- Acadm (acyl-CoA dehydrogenase medium chain)
- Acadvl (acyl-CoA dehydrogenase, very long chain)
- Acadl (acyl-CoA dehydrogenase, long chain)

Further genes annotated to more specific terms (146):
- Slc25a20 (solute carrier family 25 member 20)
- Pla2g6 (phospholipase A2 group VI)
- Ptgds (prostaglandin D2 synthase)
- Gpx7 (glutathione peroxidase 7)
- Ptges3 (prostaglandin E synthase 3)
- Tbxas1 (thromboxane A synthase 1)
- Plb1 (phospholipase B1)
- Bdh1 (3-hydroxybutyrate dehydrogenase 1)
- Anxa1 (annexin A1)
- Cyp2b21 (cytochrome P450, family 2, subfamily b, polypeptide 21)
- Pecr (peroxisomal trans-2-enoyl-CoA reductase)
- Cyp4f1 (cytochrome P450, family 4, subfamily f, polypeptide 1)
- Akr1a1 (aldo-keto reductase family 1 member A1)
- Pla2g12a (phospholipase A2, group XIIA)
- Acss2 (acyl-CoA synthetase short-chain family member 2)
- Pla2g4f (phospholipase A2, group IVF)
- Cyp2c13 (cytochrome P450, family 2, subfamily c, polypeptide 13)
- Ppt1 (palmitoyl-protein thioesterase 1)
- Hacl1 (2-hydroxyacyl-CoA lyase 1)
- Bdh2 (3-hydroxybutyrate dehydrogenase 2)
- Acsm1 (acyl-CoA synthetase medium-chain family member 1)
- Cyp2c7 (cytochrome P450, family 2, subfamily c, polypeptide 7)
- Hacd2 (3-hydroxyacyl-CoA dehydratase 2)
- Pla2g1b (phospholipase A2 group IB)
- Cyp2b1 (cytochrome P450, family 2, subfamily b, polypeptide 1)
- Alox15 (arachidonate 15-lipoxygenase)
- Mcat (malonyl-CoA-acyl carrier protein transacylase)
- Etfa (electron transfer flavoprotein subunit alpha)
- Pla2g4a (phospholipase A2 group 4A)
- Alox5 (arachidonate 5-lipoxygenase)
- Acsm4 (acyl-CoA synthetase medium-chain family member 4)
- Gpx8 (glutathione peroxidase 8)
- Pex13 (peroxisomal biogenesis factor 13)
- Ggt5 (gamma-glutamyltransferase 5)
- Acaca (acetyl-CoA carboxylase alpha)
- Oxct1 (3-oxoacid CoA transferase 1)
- Acad9 (acyl-CoA dehydrogenase family, member 9)
- Cyp2c79 (cytochrome P450, family 2, subfamily c, polypeptide 79)
- Hsd17b10 (hydroxysteroid (17-beta) dehydrogenase 10)
- Cyp2b12 (cytochrome P450, family 2, subfamily b, polypeptide 12)
- Abcd2 (ATP binding cassette subfamily D member 2)
- Mecr (mitochondrial trans-2-enoyl-CoA reductase)
- Hmgcl (3-hydroxy-3-methylglutaryl-CoA lyase)
- Akr1b1 (aldo-keto reductase family 1 member B1)
- Gpx6 (glutathione peroxidase 6)
- Cyp2c22 (cytochrome P450, family 2, subfamily c, polypeptide 22)
- Prxl2b (peroxiredoxin like 2B)
- Cyp3a2 (cytochrome P450, family 3, subfamily a, polypeptide 2)
- Gpx2 (glutathione peroxidase 2)
- Acly (ATP citrate lyase)
- Alox12e (arachidonate 12-lipoxygenase, epidermal)
- Cyp2b2 (cytochrome P450, family 2, subfamily b, polypeptide 2)
- Ppt2 (palmitoyl-protein thioesterase 2)
- Pla2g2d (phospholipase A2, group IID)
- Pla2g5 (phospholipase A2, group V)
- Hsd17b12 (hydroxysteroid (17-beta) dehydrogenase 12)
- Gpx5 (glutathione peroxidase 5)
- Elovl2 (ELOVL fatty acid elongase 2)
- Alox12 (arachidonate 12-lipoxygenase, 12S type)
- Cbr1 (carbonyl reductase 1)
- Acss3 (acyl-CoA synthetase short-chain family member 3)
- Cyp1a2 (cytochrome P450, family 1, subfamily a, polypeptide 2)
- Pex14 (peroxisomal biogenesis factor 14)
- Cyp2c12 (cytochrome P450, family 2, subfamily c, polypeptide 12)
- Aacs (acetoacetyl-CoA synthetase)
- Cyp4f17 (cytochrome P450, family 4, subfamily f, polypeptide 17)
- Baat (bile acid CoA:amino acid N-acyltransferase)
- Etfdh (electron transfer flavoprotein dehydrogenase)
- Cyp2b3 (cytochrome P450, family 2, subfamily b, polypeptide 3)
- Ggt6 (gamma-glutamyl transferase 6)
- Oxct2a (3-oxoacid CoA transferase 2A)
- Scd4 (stearoyl-coenzyme A desaturase 4)
- Cyp2c11 (cytochrome P450, subfamily 2, polypeptide 11)
- Hacd1 (3-hydroxyacyl-CoA dehydratase 1)
- Hmgcs2 (3-hydroxy-3-methylglutaryl-CoA synthase 2)
- Acot3 (acyl-CoA thioesterase 3)
- Ggt7 (gamma-glutamyltransferase 7)
- Elovl4 (ELOVL fatty acid elongase 4)
- Cyp2j3 (cytochrome P450, family 2, subfamily j, polypeptide 3)
- Ptgs2 (prostaglandin-endoperoxide synthase 2)
- Akr1c3 (aldo-keto reductase family 1, member C3)
- Fads1 (fatty acid desaturase 1)
- Alox12b (arachidonate 12-lipoxygenase, 12R type)
- Cyp2e1 (cytochrome P450, family 2, subfamily e, polypeptide 1)
- Elovl5 (ELOVL fatty acid elongase 5)
- Alox5ap (arachidonate 5-lipoxygenase activating protein)
- Etfb (electron transfer flavoprotein subunit beta)
- Alox15b (arachidonate 15-lipoxygenase, type B)
- Scd2 (stearoyl-Coenzyme A desaturase 2)
- Acot1 (acyl-CoA thioesterase 1)
- Cyp2j4 (cytochrome P450, family 2, subfamily j, polypeptide 4)
- Hmgcs1 (3-hydroxy-3-methylglutaryl-CoA synthase 1)
- Fads2 (fatty acid desaturase 2)
- Vim (vimentin)
- Cyp2j16 (cytochrome P450, family 2, subfamily j, polypeptide 16)
- Pla2g4e (phospholipase A2, group IVE)
- Acsm2 (acyl-CoA synthetase medium-chain family member 2)
- Cbr3 (carbonyl reductase 3)
- Pex11g (peroxisomal biogenesis factor 11 gamma)
- Oxct2b (3-oxoacid CoA transferase 2B)
- Pla2g10 (phospholipase A2, group X)
- Acot7 (acyl-CoA thioesterase 7)
- Slc27a2 (solute carrier family 27 member 2)
- Mknk1 (MAPK interacting serine/threonine kinase 1)
- Ltc4s (leukotriene C4 synthase)
- Pla2g3 (phospholipase A2, group III)
- Acacb (acetyl-CoA carboxylase beta)
- Ptgs1 (prostaglandin-endoperoxide synthase 1)
- Crot (carnitine O-octanoyltransferase)
- Cyp4f40 (cytochrome P450, family 4, subfamily f, polypeptide 40)
- Cyp3a23-3a1 (cytochrome P450, family 3, subfamily a, polypeptide 23-polypeptide 1)
- Cyp4f5 (cytochrome P450, family 4, subfamily f, polypeptide 5)
- Pla2g12b (phospholipase A2, group XIIB)
- Ephx2 (epoxide hydrolase 2)
- Cyp4f18 (cytochrome P450, family 4, subfamily f, polypeptide 18)
- Cyp2u1 (cytochrome P450, family 2, subfamily u, polypeptide 1)
- Ptgis (prostaglandin I2 synthase)
- Acsm3 (acyl-CoA synthetase medium-chain family member 3)
- Olah (oleoyl-ACP hydrolase)
- Tecr (trans-2,3-enoyl-CoA reductase)
- Oxsm (3-oxoacyl-ACP synthase, mitochondrial)
- Gpx1 (glutathione peroxidase 1)
- Cyp3a18 (cytochrome P450, family 3, subfamily a, polypeptide 18)
- Abcd1 (ATP binding cassette subfamily D member 1)
- Cyp4f4 (cytochrome P450, family 4, subfamily f, polypeptide 4)
- Ptges (prostaglandin E synthase)
- Cyp3a9 (cytochrome P450, family 3, subfamily a, polypeptide 9)
- Acss1 (acyl-CoA synthetase short-chain family member 1)
- Acot4 (acyl-CoA thioesterase 4)
- Pla2g2c (phospholipase A2, group IIC)
- Ggt1 (gamma-glutamyltransferase 1)
- Pla2g2a (phospholipase A2 group IIA)
- Acot5 (acyl-CoA thioesterase 5)
- Phyh (phytanoyl-CoA 2-hydroxylase)
- Crat (carnitine O-acetyltransferase)
- Lta4h (leukotriene A4 hydrolase)
- Hpgds (hematopoietic prostaglandin D synthase)
- Cyp4f6 (cytochrome P450, family 4, subfamily f, polypeptide 6)
- Pla2g2f (phospholipase A2, group IIF)
- Ptges2 (prostaglandin E synthase 2)
- Cyp2c23 (cytochrome P450, family 2, subfamily c, polypeptide 23)
- Fasn (fatty acid synthase)
- Elovl6 (ELOVL fatty acid elongase 6)
- Pla2g4b (phospholipase A2 group IVB)
- Acot2 (acyl-CoA thioesterase 2)
- Gpx3 (glutathione peroxidase 3)
